Organism: Homo sapiens
Source: Rat Genome Database disease ontology annotations
Evidence codes: IAGP association of genotype and phenotype

Genes annotated directly (1):
- KISS1R (KISS1 receptor): IAGP from ClinVar; IAGP from OMIM; IAGP from ClinVar PMID:14573733; 3 more

Disease: central precocious puberty 1
A central precocious puberty that has material basis in heterozygous mutation in the KISS1R gene on chromosome 19p13.
Identifier: DOID:0112310
Synonyms: CPPB1
Parent terms: is a autosomal dominant disease; is a central precocious puberty
